Organism: Dictyostelium discoideum
Source: Gene Ontology annotations
Aspect: molecular function
Evidence codes: IBA biological aspect of ancestor; IEA electronic annotation; ISS sequence or structural similarity

Genes annotated directly (7):
- DDB_G0285059 (hypothetical protein): enables, IEA; IBA
- cycL (hypothetical protein): enables, IEA; IBA
- cycC (hypothetical protein): enables, IEA; ISS; IBA
- cycK (hypothetical protein): enables, IEA
- cks1 (cyclin-dependent kinases regulatory subunit): enables, IEA
- cycH (hypothetical protein): enables, IEA; IBA
- cdk8 (CDK family protein kinase): enables, ISS

Genes annotated directly: enables, IBA (14):
DDB_G0277391, DDB_G0295785, DDB_G0268010, DDB_G0287381, cycD, cycB, DDB_G0287417, DDB_G0280425, DDB_G0286485, DDB_G0279247, DDB_G0286347, DDB_G0289007, DDB_G0277481, cycA

Further genes annotated to more specific terms (2):
- DDB_G0302588 (RanBP2-type zinc finger)
- DDB_G0275277 (hypothetical protein)

GO term: cyclin-dependent protein serine/threonine kinase regulator activity
Modulates the activity of a cyclin-dependent protein serine/threonine kinase, enzymes of the protein kinase family that are regulated through association with cyclins and other proteins.
Identifier: GO:0016538
Parent terms: is a cyclin-dependent protein kinase regulator activity
Child terms with annotated genes: cyclin-dependent protein serine/threonine kinase activator activity (4)
